GO term: dipeptide import across plasma membrane
Species: Sus scrofa
Database: Gene Ontology annotations
Description: The directed movement of a dipeptide from outside of a cell, across the plasma membrane and into the cytosol.
Identifier: GO:0140206
Parent terms: is a dipeptide transmembrane transport; is a oligopeptide import across plasma membrane
Aspect: biological process
Evidence codes: IBA biological aspect of ancestor; IEA electronic annotation

Genes annotated directly (3):
- SLC15A2 (solute carrier family 15 member 2): involved in, IBA; IEA
- SLC15A3 (solute carrier family 15 member 3): involved in, IBA; IEA
- SLC15A4 (solute carrier family 15 member 4): involved in, IBA; IEA
